progressive ataxia absent speech neurodevelopmental disorder with poor growth and dysmorphic facies
Danio rerio, Alliance of Genome Resources disease annotations

A syndrome characterized by dysmorphic facies, delayed motor development with ataxic or spastic gait, impaired intellectual development with absent speech, and poor overall growth, including microcephaly and short stature,  that has material basis in homozygous mutation in the SEL1L gene on chromosome 14q31.

Identifier: DOID:0070813
Synonyms: NEDGSAF
Parent terms: is a autosomal recessive disease; is a syndrome; is a Facies; is a Ataxia; is a speech disorder
Evidence codes: IEA electronic annotation

Associated genes (1):
- sel1l (SEL1L adaptor subunit of SYVN1 ubiquitin ligase): implicated via orthology, IEA based on SEL1L (Hsa)
